# histone H3R26 arginine deiminase activity

Organism: Homo sapiens
Source: Gene Ontology annotations
Aspect: molecular function
Evidence codes: IDA direct assay

Catalysis of the reaction: H2O + histone H3 L-arginyl (position 26)= histone H3 L-citrullyl (position 26) + NH4+, resulting in histone H3 citrullination at position 26.

Genes annotated directly (2):
- PADI2 (peptidyl arginine deiminase 2): enables, IDA PMID:22853951
- PADI4 (peptidyl arginine deiminase 4): enables, IDA PMID:15339660; IDA PMID:15345777

Identifier: GO:0140798
Synonyms: H3-R26 citrullination; histone H3-R26 arginine deiminase activity; histone-arginine deiminase activity (H3-R26 specific)
Parent terms: is a histone H3 arginine deiminase activity
